TG(24:1(15Z)/20:4(8Z,11Z,14Z,17Z)/24:1(15Z))
Homo sapiens, Harmonizome dataset HMDB Metabolites of Enzymes

Link: http://www.hmdb.ca/metabolites/HMDB52317
Set type: metabolite
Association: protein-metabolite associations by manual literature curation
Measurement: association by literature curation

Genes (34):
- PNLIPRP1 (pancreatic lipase related protein 1)
- APOE (apolipoprotein E)
- CETP (cholesteryl ester transfer protein)
- APOC3 (apolipoprotein C3)
- MGLL (monoglyceride lipase)
- DGAT1 (diacylglycerol O-acyltransferase 1)
- DGAT2 (diacylglycerol O-acyltransferase 2)
- CEL (carboxyl ester lipase)
- SLC27A1 (solute carrier family 27 member 1)
- LIPE (lipase E, hormone sensitive type)
- CPT1A (carnitine palmitoyltransferase 1A)
- P4HB (prolyl 4-hydroxylase subunit beta)
- LIPA (lipase A, lysosomal acid type)
- MOGAT3 (monoacylglycerol O-acyltransferase 3)
- MOGAT1 (monoacylglycerol O-acyltransferase 1)
- PNPLA4 (patatin like domain 4, phospholipase and triacylglycerol lipase)
- MTTP (microsomal triglyceride transfer protein)
- APOA5 (apolipoprotein A5)
- LIPF (lipase F, gastric type)
- APOB (apolipoprotein B)
- LPL (lipoprotein lipase)
- PNLIP (pancreatic lipase)
- MOGAT2 (monoacylglycerol O-acyltransferase 2)
- CES1 (carboxylesterase 1)
- CD36 (CD36 molecule (CD36 blood group))
- CPT1B (carnitine palmitoyltransferase 1B)
- PLB1 (phospholipase B1)
- APOA1 (apolipoprotein A1)
- APOA4 (apolipoprotein A4)
- LIPC (lipase C, hepatic type)
- LIPG (lipase G, endothelial type)
- PNPLA3 (patatin like domain 3, 1-acylglycerol-3-phosphate O-acyltransferase)
- CPT2 (carnitine palmitoyltransferase 2)
- PNLIPRP2 (pancreatic lipase related protein 2 (gene/pseudogene))
